Gene list: hsa-miR-519b-3p
Species: Homo sapiens
Database: Harmonizome dataset TargetScan Predicted Nonconserved microRNA Targets
Link: http://www.targetscan.org/cgi-bin/targetscan/vert_70/targetscan.cgi?mirg=hsa-miR-519b-3p
Set type: microRNA
Association: target gene-microRNA associations predicted using nonconserved miRNA seed sequences
Measurement: association by computational motif search

Genes (249):
LPA ZNF711 ZNF277 ZNF276 CLUL1 PCDHB4 CPA3 UGT2B10 ESCO2 CEP164 TSEN34 LCORL KRTAP4-7 GABRR1 DMRT3 CREG2 FRMD3 PLIN2 ZNF250 HEG1 HADHB HSD17B11 SRPX USP34 MRRF
HFM1 CCNJ BRIP1 SMYD2 TEX2 C17orf100 HAS3 C5 FIGNL1 STAG1 CD83 PARP1 OSR2 KBTBD6 SFRP4 LUM PPTC7 DAD1 MALT1 STOM ZNF684 SCAMP4 FAM151B SLC1A3 PHF14
IRF8 PSMB2 BBOF1 ZNF333 CCDC175 CARINH HABP4 BCO1 FLT4 TBC1D2B GRM5 CERCAM EMC3 CNP ATP6V1C1 TCIM COX10 SLC25A40 CYP4V2 LYN MIOS SGMS1 ZFP90 RHOXF1 LYRM1
ACTR8 CXCL6 PTH NR2C2AP CEP85L SETD5 PDE3B IFNAR2 POLE4 ABHD10 DLEC1 CSF1 VAMP3 NMUR2 PRR18 CBFB TMPRSS11A MFAP3L USB1 NRBP2 PSG1 SYT16 GNPTAB ZNF543 NAGK
RYR2 CHDH THBS2 LAGE3 DEK COX8C ALKBH4 WEE1 AIG1 KRT23 ILF3 MYO5C ERCC4 SLC25A48 MXD3 ZNF74 SNIP1 INSYN2B MCM7 CDC42BPA CASP8 DPYD PIKFYVE HIP1R CEP70
ZNF831 EZH1 FKBP5 PSG3 CNTNAP3 MAP10 ICMT AHI1 CTAGE9 CLXN CTAGE6 CNTNAP3B PIGM FAM216B PXDN ZNF80 ULBP2 ZMYND11 NETO1 SCLT1 BEST3 CTAGE4 RDH11 CALHM5 TOPORS
QDPR TMTC1 TMOD2 ESR1 APRG1 KLLN CCDC32 KDM5B GORASP2 MMAA H2BC5 LAP3 CTSK MPV17L UTS2B PLA2G5 ATP12A MSTO1 VCPKMT AGTPBP1 CYS1 RAB32 MPP7 TNF ANTXR2
SRGAP2 PDZD11 PAG1 RIT1 STARD8 DERL1 SOD2 UFD1 PCDH20 SYT10 PLEKHA2 ALG6 CNTN3 NRG1 ZBTB38 AHCTF1 CAAP1 MYOZ2 ZBTB41 GALNT13 TNFRSF8 NCEH1 SDHAF2 DIPK1C GOLM1
WWP2 CCP110 BTBD10 GABRA1 FAM53A RFXAP NALF1 ZNF709 JOSD1 TLR4 AGFG1 SMIM8 SYT15 GPATCH2 STC2 KLK7 USP20 RAG1 HIGD1A MFF NIBAN3 KRT38 INTS6 COL8A2 ZNF460
ANGEL2 GALNT16 NXF1 MAN1C1 API5 ATAD3C RAC2 MAGI3 NFE2L1 RPL36A DENND1B SCCPDH PHKA1 GJA1 NPFFR2 ZDHHC9 GSTA1 XRN1 MCPH1 UCP3 GRHL1 NFATC2IP SLC43A3 SNX31
